Organism: Xenopus tropicalis
Source: Gene Ontology annotations
Aspect: biological process
Evidence codes: IBA biological aspect of ancestor; ISS sequence or structural similarity

Genes annotated directly (1):
- stac3 (SH3 and cysteine rich domain 3): acts upstream of or within, ISS

Genes annotated directly: involved in, IBA (11):
- chat (choline O-acetyltransferase)
- chrna1 (cholinergic receptor, nicotinic alpha 1)
- chrna4 (cholinergic receptor, nicotinic alpha 4)
- chrna5 (cholinergic receptor nicotinic alpha 5 subunit)
- chrna6 (cholinergic receptor, nicotinic alpha 6)
- chrnb3 (cholinergic receptor, nicotinic beta 3)
- fchsd1 (FCH and double SH3 domains 1)
- fchsd2 (FCH and double SH3 domains 2)
- LOC101732933
- rimbp2 (RIMS binding protein 2)
- slc5a7 (solute carrier family 5 (sodium/choline cotransporter), member 7)

Shown not to apply (1):
- tspoap1 (TSPO associated protein 1): involved in, IBA

Further genes annotated to more specific terms (1):
chrnb4

GO term: neuromuscular synaptic transmission
The process of synaptic transmission from a neuron to a muscle, across a synapse.
Identifier: GO:0007274
Parent terms: is a chemical synaptic transmission
Child terms with annotated genes: synaptic transmission involved in micturition (1)
